Organism: Homo sapiens
Source: miEAA, miRWalk Diseases mature

microRNAs (2):
- hsa-miR-26a-5p
- hsa-miR-155-5p

microRNA set: Lymphoma T-Cell
